rno-miR-181a-5p
Rattus norvegicus, miRDB v6.0

Method: targets predicted by MirTarget, scored from 50 to 100; a score above 80 is most likely real

Predicted targets, score 80 to 90 (105):
Pnisr, Cttnbp2nl, Rassf1, Six4, Phlda1, Fbxo33, Epc2, Gpr22, Lmo1, Sel1l, Ipmk, Msantd3, Ptpn4, Zdhhc7, Derl1, Mfsd6, Hsp90b1, Ythdf3, Dnajc21, Clvs1, Gpsm1, Wnk1, E2f7, Tmed4, Cd226,
Tcf7l2, Klhl29, Zfp280d, Il1a, Ifi44, Xpo7, Zfp867, C2cd5, Klf15, Arl13b, Tnf, Cluh, Pbsn, Ppp1r2, Ccnj, Cul3, Rad21, Lin28a, Wwc2, Rabgef1, Chmp1b, Poglut3, Tbpl1, Scamp2, Igf2bp2,
Taf9b, Per2, Cnot6l, Hdip1, Klf6, Atp2b2, Ralgapb, Bmp5, Vrk3, Tspan13, Mitf, B3galt5, Tm9sf4, Mybl1, Lsm14a, Rassf2, Hook1, Cxcl10, Sec24c, Ppp3r1, Tnfrsf11b, Mb21d2, Abtb2, Tmeff1, Tcerg1,
Birc6, Lrrc32, Txndc12, Ttc4, Rsph14, Cdc40, S1pr1, Usp42, Sema4g, Zbtb43, Kank1, Reck, Samhd1, Lats1, Ubp1, Heca, B4galt1, Ly86, Bcl2l11, Grb10, Carm1, Ano1, Ly49s5, Tnfaip1, Cntn4,
Sim1, Cdc42bpa, Cdon, Nipal4, Palb2

Predicted targets, score 90 to 100 (67):
- Gabra1 (gamma-aminobutyric acid type A receptor subunit alpha 1)
- Nfat5 (nuclear factor of activated T-cells 5)
- Fign (fidgetin, microtubule severing factor)
- Ttc39b (tetratricopeptide repeat domain 39B)
- Tm6sf1 (transmembrane 6 superfamily member 1)
- Plcl2 (phospholipase C-like 2)
- Dlg2 (discs large MAGUK scaffold protein 2)
- Ppm1b (protein phosphatase, Mg2+/Mn2+ dependent, 1B)
- Scd (stearoyl-CoA desaturase)
- Epha4 (Eph receptor A4)
- Spp1 (secreted phosphoprotein 1)
- Prox1 (prospero homeobox 1)
- Man2a1 (mannosidase, alpha, class 2A, member 1)
- Htr1f (5-hydroxytryptamine receptor 1F)
- Rnf34 (ring finger protein 34)
- Zfp36l2 (zinc finger protein 36, C3H type-like 2)
- Trak1 (trafficking kinesin protein 1)
- Ubl3 (ubiquitin-like 3)
- Gls (glutaminase)
- Spry4 (sprouty RTK signaling antagonist 4)
- Nexmif (neurite extension and migration factor)
- Slitrk1 (SLIT and NTRK-like family, member 1)
- Prtg (protogenin)
- Pabir2 (PABIR family member 2)
- Zfp286a (zinc finger protein 286A)
- Crebrf (CREB3 regulatory factor)
- Tmem165 (transmembrane protein 165)
- Zbtb4 (zinc finger and BTB domain containing 4)
- Cyp7a1 (cytochrome P450 family 7 subfamily A member 1)
- Pi4k2b (phosphatidylinositol 4-kinase type 2 beta)
- Mier3 (MIER family member 3)
- Tada2b (transcriptional adaptor 2B)
- Morc3 (MORC family CW-type zinc finger 3)
- Gskip (GSK3B interacting protein)
- Nln (neurolysin)
- Esm1 (endothelial cell-specific molecule 1)
- Golga1 (golgin A1)
- Lrba (LPS responsive beige-like anchor protein)
- Tnpo1 (transportin 1)
- Nova1 (NOVA alternative splicing regulator 1)
- Mageb16 (MAGE family member B16)
- Sik3 (SIK family kinase 3)
- Ppfia1 (PPFI scaffold protein A1)
- Slc9a3 (solute carrier family 9 member A3)
- Rbbp7 (RB binding protein 7, chromatin remodeling factor)
- Slc7a11 (solute carrier family 7 member 11)
- Acsl4 (acyl-CoA synthetase long-chain family member 4)
- Prkcd (protein kinase C, delta)
- Entpd6 (ectonucleoside triphosphate diphosphohydrolase 6)
- Hopx (HOP homeobox)
- Pcdha4 (protocadherin alpha 4)
- Slf2 (SMC5/6 complex localization factor 2)
- Pdap1 (PDGFA associated protein 1)
- Spire1 (spire-type actin nucleation factor 1)
- Patl1 (PAT1 homolog 1, processing body mRNA decay factor)
- Usp33 (ubiquitin specific peptidase 33)
- Phf20l1 (PHD finger protein 20-like 1)
- Srsf7 (serine and arginine rich splicing factor 7)
- Rnmt (RNA (guanine-7-) methyltransferase)
- Zic2 (Zic family zinc finger 2)
- Ccp110 (centriolar coiled-coil protein 110)
- Cbx7 (chromobox 7)
- Mmp14 (matrix metallopeptidase 14)
- Sp100 (SP100 nuclear body protein)
- Trim2 (tripartite motif-containing 2)
- Gata6 (GATA binding protein 6)
- Ube2b (ubiquitin-conjugating enzyme E2B)
